Gene set: Metastatic Melanoma
Species: Homo sapiens
Database: Harmonizome dataset DisGeNET Gene-Disease Associations
Link: https://www.disgenet.org/browser/0/1/0/C0278883
Set type: disease
Association: gene-disease associations curated from genetic association studies
Measurement: genetic association by data aggregation from genome-wide association and other genetic association studies

Genes (462):
CX3CR1, ST3GAL4, ITGA1, EIF1AX, KRT20, TFG, MAP2K7, CD274, SLC45A2, STAT3, PAK5, CNTNAP2, PRKD1, FGF2, CALM3, BMP2, CTLA4, ROCK2, MAP3K13, WT1, LBR, CXCL8, DKK1, EPHB4, CD40,
IGF1, MAP3K15, PDCD1, RABGEF1, SPP1, CDKN3, PEG10, CLDN7, MRPL28, IFNA1, CYSLTR2, HRH4, SKP2, PRKCB, KITLG, TGM2, RACK1, CD200, WNK4, MDM4, FLII, RPRD1A, HBEGF, VWA5A, GUCY2D,
VIM, NXT1, TRIO, STAT5B, STK38, KRIT1, DEGS1, NCAM1, MAGEC2, TP73, PKP1, PMS2, SPARC, FUT2, PRDX5, MYC, CCL2, ACTB, MET, MUC1, MIA, GOT1, RAPGEF3, HDAC6, MAP3K9,
BIRC7, TERT, CDK9, SPZ1, MAP2, TAP1, PIK3CD, EPHA7, CRYBG1, TCF21, SLC35G1, MCAM, CD276, MT-CO2, SEC14L2, ADGRG1, APAF1, TYRP1, CD163, ITGA9, NFKB1, MICOS10-NBL1, FAT1, SEMA6A, RASSF6,
TERF2IP, ARHGAP24, LGALS3, NLRP1, PGF, PIK3CB, AMIGO2, CAMKMT, MTOR, PLEKHA5, HLA-DOA, PTGS2, KRAS, BRAF, IL24, LAMP1, PRRT2, TAF1, LYPLA1, SP1, MED23, TWIST1, USP9X, CD82, PNP,
ARSA, ETS1, FUT8, EPHA8, LAG3, VTN, MAP3K10, IDH2, GNAQ, PPP6C, MKI67, RAB5B, RTL1, SOX2, PAEP, SERPINF1, PIK3CA, GPR18, IL2, AQP1, IGFBP7, NAMPT, MLANA, PIN1, CALR,
SCD, CRP, FAS, MAP2K2, HGF, MIB1, SEMA3E, S100A1, XIAP, PRKCA, FOXP3, SCYL1, U2AF2, TYR, IDH1, HPSE, STK32B, SIK1, CD44, BAP1, SIRT1, IFNG, ITGA2, TFAP2A, INTU,
ERBB2, MELTF, RAF1, MAP3K5, STK11, PIK3CG, PHLPP1, EGFR, SOX10, CCR5, RIPK3, SUB1, IFNA13, BRSK1, SLC2A3, AXL, MARK2, BCL2, CDC7, PTK2, ZEB1, CCN2, FLT4, NCR1, CD160,
ERBB3, KDR, SETD2, PRSS55, MMP9, PPARG, EPHA4, VEGFA, CLDN1, CDK4, RAB8A, STK32A, GZMB, LGALS3BP, SDCBP, HMOX1, CALM2, CD58, NGFR, ATF1, SLC52A2, CSF2, RMC1, KLRC4-KLRK1, CTNNB1,
SRSF1, CDX2, NFATC2, PIWIL3, CPOX, TRIB2, COX5A, HLA-C, ULK2, FPR1, IFI30, ERBB4, ITGAE, TFPI2, NUAK1, AHNAK, XRCC1, PDK1, MDM2, VDR, ERN1, SALL4, MAGEA3, MS4A1, FLI1,
WNT5A, F2R, MAP4K1, ZHX2, NME1, CAMP, MRI1, CHUK, GPC6, DCTN4, CXCL10, IL18, IL10, SCARB1, CTAG1A, PKM, CD40LG, SCD5, STPG4, TTN, RNASE3, EBF3, ALPK3, CDKL5, CD47,
SMUG1, OXSR1, SMARCB1, AGTR1, RAPGEF4, IL4I1, GRK7, TTBK1, MX1, PDE4D, RNF123, DES, MGMT, M6PR, WDHD1, ARHGEF7, EYA1, ADAR, KLF6, KISS1, RORA, SRPK1, NBL1, PDGFRB, PRAME,
MMP2, PARP1, MAP2K1, IRF1, GAPDH, COX8A, PAX3, CDKN2B, HLA-A, IGF2BP1, SIRT6, DDX11, SQSTM1, KEAP1, CDK6, NRAS, KIT, GTF2H1, PASK, TMEM31, S100B, CD74, ASCC1, ALK, HLA-DQB1,
B2M, ICAM1, ALDH1A3, IGFBP3, AKAP12, RET, GDF15, AKT1, HSPA5, CDKN2A, RAB22A, GLI1, TNFSF4, FASN, IDO1, ITK, CRISP2, B3GAT1, MEN1, FOXM1, IFNA2, PDK3, DTX3L, NT5E, BMPR1B,
HLA-B, ASXL1, ETFA, F3, NEK10, CXCR3, HAVCR2, ROR1, MAPK1, DYRK1B, GUCY2C, TIAM1, APRT, PYCARD, PEAK1, CCR7, MAP2K4, POMC, FMR1, TIMP1, ASAH1, MFAP1, MITF, FOXO3, KHDRBS1,
PRKCI, CLU, TNF, WEE1, PHLDA1, POSTN, CALM1, PHIP, CTAG1B, ZBTB16, NANOG, KLRK1, HSPD1, BMP7, HDAC1, CD226, EPHB2, POU5F1, STAT5A, MAPK3, IGSF8, GRM1, CD248, FN1, NFE2L2,
SETMAR, PDE5A, IL6, PROM1, NGF, PKN1, COMMD3-BMI1, PTEN, BMI1, CLOCK, IFNB1, MMP14, COL18A1, ATF2, PLXNC1, FYN, PDGFRA, PRKDC, ALDH1A1, NR1I2, MMP3, CSF1, CSPG4, CANX, ACKR3,
IL4, THBS1, PMEL, CAMK1, GOLGA4, TGFB1, TM9SF4, ROR2, RAP1A, DESI1, CXCR4, SGSM3, FOXD3, AURKB, TNFRSF9, MIF, CD2AP, ESRP1, MC1R, MMP1, BMP4, NUP62, EZH2, IL1B, ABCB5,
STRADB, TP53, ALPK2, IL1A, PTK7, AURKA, E2F1, OSMR, RPS6KA2, HIF1A, MAST1, SOX4
